# Highly expressed in CD27 IgA cell

Organism: Mus musculus
Source: miEAA, Cellular miRNAome Highly expressed mature

microRNAs (12):
mmu-miR-150-5p, mmu-miR-155-5p, mmu-miR-21a-5p, mmu-miR-16-5p, mmu-let-7g-5p, mmu-let-7b-5p, mmu-let-7c-5p, mmu-miR-26b-5p, mmu-let-7i-5p, mmu-miR-142a-5p, mmu-miR-26a-5p, mmu-let-7f-5p
